Organism: Arabidopsis thaliana
Source: miEAA, miRBase Seed family mature

microRNAs (1):
ath-miR2112-3p

microRNA set: UUUAUAU
